microRNA set: GO0006006 glucose metabolic process
Species: Mus musculus
Database: miEAA, miRWalk GO mature

microRNAs (35):
- mmu-mir-483
- mmu-miR-30e-5p
- mmu-miR-9-5p
- mmu-miR-125b-5p
- mmu-miR-34b-5p
- mmu-let-7b-5p
- mmu-miR-451a
- mmu-miR-200b-3p
- mmu-miR-136-5p
- mmu-miR-298-5p
- mmu-miR-101a-3p
- mmu-miR-425-5p
- mmu-mir-29a
- mmu-miR-351-5p
- mmu-miR-495-3p
- mmu-miR-122-5p
- mmu-miR-106b-5p
- mmu-let-7c-5p
- mmu-miR-200c-3p
- mmu-miR-181b-5p
- mmu-miR-17-5p
- mmu-miR-449a-5p
- mmu-miR-7b-5p
- mmu-miR-541-5p
- mmu-miR-20a-5p
- mmu-miR-758-3p
- mmu-miR-709
- mmu-miR-149-5p
- mmu-miR-141-3p
- mmu-miR-324-3p
- mmu-miR-24-3p
- mmu-miR-340-5p
- mmu-miR-297a-5p
- mmu-miR-124-3p
- mmu-miR-15a-5p
